cation:sugar symporter activity
Homo sapiens, Harmonizome dataset GO Molecular Function Annotations

Catalysis of the transfer of a solute or solutes from one side of a membrane to the other according to the reaction: sugar(out) + cation(out) = sugar(in) + cation(in). (Gene Ontology, GO_0005402)

Link: http://amigo.geneontology.org/amigo/term/GO:0005402
Set type: molecular function
Association: gene-molecular function associations from curated gene annotations
Measurement: association by literature curation

Genes (8):
- SLC17A5 (solute carrier family 17 member 5)
- SLC2A10 (solute carrier family 2 member 10)
- SLC2A9 (solute carrier family 2 member 9)
- SLC35A1 (solute carrier family 35 member A1)
- SLC35A2 (solute carrier family 35 member A2)
- SLC35A3 (solute carrier family 35 member A3)
- SLC35A4 (solute carrier family 35 member A4)
- SLC35A5 (solute carrier family 35 member A5)
